# familial cold autoinflammatory syndrome 1

Organism: Homo sapiens
Source: Alliance of Genome Resources disease annotations
Evidence codes: IAGP association of genotype and phenotype; IEA electronic annotation

A familial cold autoinflammatory syndrome characterized by autosomal dominant inheritance that has material basis in heterozygous mutation in the NLRP gene on chromosome 1q44.

Associated genes (1):
- NLRP3 (NLR family pyrin domain containing 3): implicated, IAGP | implicated via orthology, IEA based on Nlrp3 (Mmu)

Identifier: DOID:0090062
Synonyms: CAPS1; CRYOPYRIN-ASSOCIATED PERIODIC SYNDROME 1; FCAS1
Parent terms: is a autosomal dominant disease; is a familial cold autoinflammatory syndrome
